Disease: Stargardt disease 4
Species: Caenorhabditis elegans
Database: Alliance of Genome Resources disease annotations
Description: A stargardt disease that is characterized by decreased central vision, atrophy of the macula and underlying retinal pigment epithelium, and frequent presence of prominent flecks in the posterior pole of the retina and has material basis in heterozygous mutation in the prominin-1 gene on chromosome 4p15.
Identifier: DOID:0061239
Synonyms: STGD4
Parent terms: is a Stargardt disease
Evidence codes: IEA electronic annotation

Associated genes (1):
- prmn-1 (PRoMiNin (5-transmembrane domain glycoprotein) homolog): implicated via orthology, IEA based on PROM1 (Hsa)
